retromer, tubulation complex
Gallus gallus, Gene Ontology annotations

The dimeric subcomplex of the retromer, believed to be peripherally associated with the membrane. This dimeric complex is responsible for remodeling endosomal membranes to form a tube-structure to which cargo molecules are selected for recycling. The budding yeast complex comprises Vps5p and Vps17p, and may contain multiple copies of a Vps5p/Vps17p dimer. The mammalian complex contains SNX1 or SNX2 dimerized with SNX5 or SNX6.

Identifier: GO:0030905
Synonyms: heterodimeric membrane-deforming retromer subcomplex; retromer complex, outer shell; SNX-BAR dimer
Parent terms: is a membrane protein complex; part of retromer complex
Aspect: cellular component
Evidence codes: IBA biological aspect of ancestor; IEA electronic annotation

Genes annotated directly (2):
- SNX5 (sorting nexin 5): part of, IEA
- SNX1 (sorting nexin 1): part of, IBA; IEA
